Transcription factor: ZNF2 (zinc finger protein 2)
Species: Homo sapiens
Database: ChEA3 tissue library, muscle
Content: genes co-expressed with the factor in samples of this tissue

Co-expressed genes (300):
FDXACB1, SLC9B1, F9, RPS3P7, RP5-1132H15.3, C2orf80, EXOC5P1, TMCC1P1, RP11-342F17.2, SMIM21, PCMTD1P7, RP11-347H15.2, GSTA9P, TRGV10, LONRF2P2, OR7E148P, RP11-589N15.1, ZNF566, RP1-261G23.4, RFESD, CTD-2213F21.1, AL358852.1, RP11-511I11.1, AC006427.2, H2BP2,
MARK3P3, RETN, DNAJB5P1, RP5-874C20.8, AC010522.1, CR1L, RP11-567M21.3, VN2R19P, C19orf44, TEFM, RP11-1K3.1, PRSS57, SDR16C5, CAPSL, MSGN1, RP11-259P6.3, PMS2P2, RP11-318A15.7, MPRIPP1, DNAJC17, KLHL35, GFRAL, HBZ, C9, XXBAC-BPG248L24.12,
RP11-744K17.8, AD000671.6, CTD-2349B8.1, P2RY12, RP11-475E11.9, FRMD7, UBTFL11, ZFP2, CD80, C8orf44-SGK3, FRMPD2B, C2CD4B, MRPL55, KRTAP9-3, ZSCAN23, CCDC134, KCNJ1, P2RY13, IGHVIII-13-1, SCGN, AC003002.4, FGFR1OP2P1, SEPTIN7P3, SFTPA1, CCDC142,
GU182338.2, HLA-DQB3, RP11-774G5.1, ADGRE3, RP11-168J5.2, HPCA, RBM14-RBM4, CEP170P1, RP11-598F17.2, RP1-91N13.1, KSR1P1, IGKV3D-34, RP11-14J7.1, CT47A10, CT47A2, CT47A3, CT47A4, CT47A5, CT47A8, CT47A9, IGHVII-22-1, IGHV3-25, DEFB113, MTND4LP21, RP11-736K12.1,
DEFB112, RP11-760D2.9, IGHVII-62-1, IGHVII-26-2, IGKV2-19, LLNLF-191E4.2, DLGAP5P1, FAM197Y1P, IGHVIII-25-1, GU182353.5, GU182355.5, GU182360.3, IGHVII-53-1, RP4-655C5.7, MTND6P1, LL22NC03-48A11.14, RP11-586K12.7, RP11-417P24.1, UBDP1, KRTAP3-4P, IGLV10-67, RP11-24P24.1, IGHVIII-47-1, MTCO3P46, RP11-1292F20.1,
IGHVII-49-1, RP11-548K12.13, RPS29P28, RP11-467N20.6, RP11-373F14.1, IGHVII-15-1, IGHVIII-67-3, GU182339.12, GU182347.12, TRAPPC2P7, AC010141.1, LL22NC03-84E4.8, AB019438.66, AC005042.1, AC006499.9, AC008622.1, AC008641.1, AC010154.2, AC011380.1, AC012363.1, AC016734.1, AC018902.1, AC022210.1, AC026449.1, AC055866.1,
AC063956.1, AC063956.2, AC069499.1, AC073130.2, AC087651.1, AC098784.1, AC104581.1, AC105009.1, AC126407.1, AL049872.1, AL135842.1, AL138751.1, AL158839.1, AL162426.1, AL356135.1, AP000350.8, AP001888.1, CDY19P, CH17-184J24.2, CH17-223I5.7, CR759815.1, CR847794.1, CTD-3216D2.4, DNAJC19P2, GU182339.6,
GU182343.5, GU182351.11, GU182354.3, GU182354.5, GU182358.3, IGHD1-1, IGHD1-14, IGHD1-20, IGHD1-26, IGHD1-7, IGHD1OR15-1A, IGHD1OR15-1B, IGHD2-21, IGHD3-16, IGHD4-11, IGHD4-17, IGHD4-23, IGHD4-4, IGHD4OR15-4A, IGHD4OR15-4B, IGHD5-12, IGHD5-18, IGHD5-24, IGHD5-5, IGHD5OR15-5A,
IGHD5OR15-5B, IGHD6-13, IGHD6-19, IGHD6-25, IGHD6-6, IGHD7-27, IGHJ1P, IGHV1OR16-2, IGHVII-40-1, IGHVIII-22-2, IGLV3-30, KRT18P53, KRTAP9-10P, LL22NC03-23C6.15, MTCYBP6, MTND4LP25, NMTRS-TGA3-1, OFD1P13Y, REXO1L9P, RP1-66C13.2, RP11-1437A8.7, RP11-145M9.2, RP11-147B8.3, RP11-157B13.10, RP11-17E15.1,
RP11-23E10.7, RP11-324E6.8, RP11-366N18.5, RP11-42I10.3, RP11-435I10.6, RP11-441G8.1, RP11-467N20.8, RP11-468N14.3, RP11-468N14.8, RP11-536P16.3, RP11-564H18.1, RP11-630H24.3, RP11-932O9.3, RP5-1174J21.1, RP6-166C19.18, RP6-166C19.23, RPL41P1, SPDYE13, ELOCP10, ELOCP34, ELOCP35, TEX28P1, TEX28P2, TRBD1, TRDD1,
TRDD2, TRDD3, TRIM60P10Y, TRIM60P8Y, TRIM60P9Y, TSPY16P, TSPY21P, USP9YP16, USP9YP23, USP9YP24, VN1R105P, WI2-1043J20.1, XXBAC-BCX105G6.11, YWHAEP2, ZNF736P12Y, ZYXP1, CYP4F36P, MTND2P3, PNPLA4P1, RP11-108F14.1, RP5-1014O16.10, RP11-373D7.1, GPM6BP1, GPM6BP2, KB-1582A10.2,
RP1-85D24.4, TSPY18P, TSPY19P, SSX14P, RP11-275N1.3, RP11-429G17.2, RP11-510N19.2, WI2-2221J1.1, RP11-539D10.1, PPIAP17, GU182351.6, TAAR7P, RP6-166C19.16, RP11-275O4.4, RP13-34L8.8, RP11-548K12.11, RP11-536C10.9, MTCO1P56, GU182352.6, IGKV2D-38, RP11-790L1.3, TSPY23P, USP9YP8, RP11-809F4.4, MTND1P1
